Organism: Rattus norvegicus
Source: Rat Genome Database Pathway Ontology annotations
Evidence codes: IEA electronic annotation

Genes annotated directly: IEA from KEGG (97):
- Sos1 (SOS Ras/Rac guanine nucleotide exchange factor 1)
- Hras (HRas proto-oncogene, GTPase)
- Mapk11 (mitogen-activated protein kinase 11)
- Mapk10 (mitogen activated protein kinase 10)
- Mapk14 (mitogen activated protein kinase 14)
- Itpr1 (inositol 1,4,5-trisphosphate receptor, type 1)
- Pla2g2a (phospholipase A2 group IIA)
- Gnrhr (gonadotropin releasing hormone receptor)
- Calml3 (calmodulin-like 3)
- Adcy9 (adenylate cyclase 9)
- Prkcd (protein kinase C, delta)
- Adcy1 (adenylate cyclase 1)
- Pla2g3 (phospholipase A2, group III)
- Cacna1c (calcium voltage-gated channel subunit alpha1 C)
- Prkaca (protein kinase cAMP-activated catalytic subunit alpha)
- Map3k2 (mitogen activated protein kinase kinase kinase 2)
- Map3k3 (mitogen activated protein kinase kinase kinase 3)
- Elk1 (ETS transcription factor ELK1)
- Pla2g1b (phospholipase A2 group IB)
- Adcy8 (adenylate cyclase 8)
- Camk2g (calcium/calmodulin-dependent protein kinase II gamma)
- Prkca (protein kinase C, alpha)
- Atf4 (activating transcription factor 4)
- Adcy7 (adenylate cyclase 7)
- Map2k7 (mitogen activated protein kinase kinase 7)
- Pld2 (phospholipase D2)
- Pla2g2d (phospholipase A2, group IID)
- Jun (Jun proto-oncogene, AP-1 transcription factor subunit)
- Plcb2 (phospholipase C, beta 2)
- Mmp2 (matrix metallopeptidase 2)
- Raf1 (Raf-1 proto-oncogene, serine/threonine kinase)
- Ptk2b (protein tyrosine kinase 2 beta)
- Mapk9 (mitogen-activated protein kinase 9)
- Lhb (luteinizing hormone subunit beta)
- Mapk3 (mitogen activated protein kinase 3)
- Camk2b (calcium/calmodulin-dependent protein kinase II beta)
- Itpr2 (inositol 1,4,5-trisphosphate receptor, type 2)
- Pld1 (phospholipase D1)
- Grb2 (growth factor receptor bound protein 2)
- Fshb (follicle stimulating hormone subunit beta)
- Pla2g2f (phospholipase A2, group IIF)
- Pla2g4f (phospholipase A2, group IVF)
- Pla2g2c (phospholipase A2, group IIC)
- Sos2 (SOS Ras/Rho guanine nucleotide exchange factor 2)
- Cacna1s (calcium voltage-gated channel subunit alpha1 S)
- Calm1 (calmodulin 1)
- Adcy4 (adenylate cyclase 4)
- Src (SRC proto-oncogene, non-receptor tyrosine kinase)
- Gnaq (G protein subunit alpha q)
- Pla2g5 (phospholipase A2, group V)
- Cacna1f (calcium voltage-gated channel subunit alpha1 F)
- Adcy6 (adenylate cyclase 6)
- Camk2a (calcium/calmodulin-dependent protein kinase II alpha)
- Calml5 (calmodulin-like 5)
- Gnas (GNAS complex locus)
- Mapk1 (mitogen activated protein kinase 1)
- Pla2g12a (phospholipase A2, group XIIA)
- Adcy3 (adenylate cyclase 3)
- Mmp14 (matrix metallopeptidase 14)
- Mapk7 (mitogen-activated protein kinase 7)
- Mapk13 (mitogen activated protein kinase 13)
- Map3k4 (mitogen activated protein kinase kinase kinase 4)
- Adcy5 (adenylate cyclase 5)
- Gnrh1 (gonadotropin releasing hormone 1)
- Pla2g6 (phospholipase A2 group VI)
- Pla2g12b (phospholipase A2, group XIIB)
- Cdc42 (cell division cycle 42)
- Plcb4 (phospholipase C, beta 4)
- Map2k3 (mitogen activated protein kinase kinase 3)
- Itpr3 (inositol 1,4,5-trisphosphate receptor, type 3)
- Map2k6 (mitogen-activated protein kinase kinase 6)
- Map2k4 (mitogen activated protein kinase kinase 4)
- Gna11 (G protein subunit alpha 11)
- Mapk8 (mitogen-activated protein kinase 8)
- Plcb1 (phospholipase C beta 1)
- Map2k1 (mitogen activated protein kinase kinase 1)
- Plcb3 (phospholipase C beta 3)
- Pla2g10 (phospholipase A2, group X)
- Cga (glycoprotein hormones, alpha polypeptide)
- Adcy2 (adenylate cyclase 2)
- Egfr (epidermal growth factor receptor)
- Mapk12 (mitogen-activated protein kinase 12)
- Map3k1 (mitogen-activated protein kinase kinase kinase 1)
- Pla2g4b (phospholipase A2 group IVB)
- Calm2 (calmodulin 2)
- Pla2g4a (phospholipase A2 group 4A)
- Map2k2 (mitogen activated protein kinase kinase 2)
- Calm3 (calmodulin 3)
- Prkacb (protein kinase cAMP-activated catalytic subunit beta)
- Prkx (protein kinase cAMP-dependent X-linked catalytic subunit)
- Kras (KRAS proto-oncogene, GTPase)
- Nras (NRAS proto-oncogene, GTPase)
- Camk2d (calcium/calmodulin-dependent protein kinase II delta)
- Hbegf (heparin-binding EGF-like growth factor)
- Pla2g4e (phospholipase A2, group IVE)
- Prkcb (protein kinase C, beta)
- Cacna1d (calcium voltage-gated channel subunit alpha1 D)

Pathway: gonadotropin-releasing hormone signaling pathway
Gonadotropin-releasing hormone signaling pathway induces the synthesis and secretion of luteinizing and follicle-stimulating hormones from the pituitary.
Identifier: PW:0001069
Synonyms: GnRH signaling pathway
Parent terms: is a peptide and protein hormone signaling pathway
